Organism: Homo sapiens
Source: ChEA3 tissue library, colon
Content: genes co-expressed with the factor in samples of this tissue

Co-expressed genes (300):
PGBD4, SAG, ZNF26, SLC35E3, CRX, RP11-307A17.2, ZNF793, WDR31, MORN3, MTO1, ZNF554, TSPAN10, ZNF716, CACNG8, RBM22P2, PSPN, NPFFR1, AC110926.4, MCF2L2, ZBTB8B, TRIM72, ZNF445, RPS6KA5, CYP3A43, MYLK3,
TMEM192, SLC36A2, CSPG4P12, ZBTB8A, FAM228B, C2orf81, ADGRD2, MLANA, P2RX5-TAX1BP3, ZNF8, CFAP74, ZNF426, ZNF527, RILPL1, USP8, ZNF382, NANOG, CLN5, HNRNPA1P54, ZNF850, METTL21A, OLA1P3, RAD51D, ZNF431, ZSCAN30,
ASB3, CA5A, TMEM78, AGO3, CIMIP5, CACNA1A, SCD5, FAM221A, ZNF667, AL354828.1, SSTR2, KIN, CCDC122, RP11-570L14.1, CEACAM22P, RP11-586D19.1, LRRD1, ZNF562, HELB, CHRNB4, KCNA7, SLC36A3, YWHAQP5, CTD-2521M24.4, PCDHGA6,
CYP1A2, ZNF506, SHISA9, ZNF891, CFAP97D1, TTC7B, AS3MT, PCDHA4, CYB5R5, CYP4F8, KCNG4, CCDC125, ZNF383, FAM153CP, ZNF843, TMEM212, ZNF665, ATP6V0A2, TCF23, CNDP1, ACBD7, WDPCP, ATXN3, HTN3, KLRD1,
INTU, PKD1L2, LYRM4, ZNF766, FAM227A, KCNB1, LIN28A, ZNF557, RP11-58E21.1, ZNF419, ADAMTSL3, CFAP251, DAND5, CCL16, RIMS2, ZNF788P, KYNU, KIF6, AP006285.1, AP006285.2, ZKSCAN3, GABPB2, RP5-1000K24.2, SFXN2, ZFP42,
WTIP, TRIM73, GLB1L3, CTC-281F24.3, RHD, KIR3DX1, RP11-77H9.1, RP11-624J6.2, AC004813.1, ODAPH, OPA3, TRMT9B, HNRNPA1P40, DENND2C, YIPF4, ZNF483, ORAI2, ZNF726, FRRS1L, ZNF99, DNAL1, RP11-74M13.4, AP4S1, C5AR2, KAT7,
KRTAP9-6, SEC14L6, NRDE2, ZNF826P, SRD5A1, HTN1, ZNF791, PRSS27, OLAH, SLC19A4P, PLEKHD1, FBXO48, LDHAL6CP, ZNF169, CCDC144A, PCDHA9, EYS, SLC1A6, TMEM116, LCLAT1, AACS, ZFP14, TERB1, ZYG11A, NOS2P3,
ZNF774, NME7, GPALPP1, FTO, HYPK, TOGARAM2, TCAF2, ZNF101, KIAA1328, AC017081.1, AC017081.3, CCNB3P1, TRPM8, IDO2, CYSLTR1, SLC4A5, GPR82, CFAP107, MPV17L, ZNF765, NIFKP4, AC073333.1, ZNF347, ZNF70, LRCH3,
PRND, CNR2, ZNF225, RP11-124D2.7, DNAAF1, LRRC57, CATSPERG, KCTD19, TRUB2, ODF2L, ORC4, TAF8, XPNPEP3, GALR1, CA14, SLC4A8, LCTL, GABRG3, LAMB4, CALN1, TNFRSF9, SV2B, C15orf40, NKAP, SLC29A4,
MORC4, TCEANC2, CNKSR3, RP11-111M22.2, GEMIN6, XRCC2, VWA5B1, CFAP92, RP5-859M6.1, SMAD2, PLA2G2C, CD300LD, ADAM32, ZDHHC15, BNIP3P37, RIPPLY3, C2orf92, GOLGA6L22, ZNF670-ZNF695, ST8SIA5, RPAP2, MGAT4C, SLC26A8, IRGQ, GMEB1,
DMC1, GRAMD4P3, STAC2, RP11-809N15.3, RP11-169L17.3, MTRFR, SCAND2P, CA6, AC109486.1, MAB21L3, KIAA2012, NUGGC, AC105339.1, NEK5, CRPPA, MIPOL1, RP11-231P20.2, AC111200.2, SVOP, METTL8, AL023806.1, PCDH15, GYG2P1, FRK, CA5B,
AP1M1, TMEM45A, STK33, AC009060.1, NEDD4, GFOD2, SLC7A14, RNF115, GUSBP5, ARHGAP22, BSND, CTC-539A10.7, ABCA13, ZNF493, ZNF37BP, FLG2, ASB18, BEND2, SCLY, TCTN1, KCNJ6, RCN2, ASTN2, LCA5L, SLC27A5

Transcription factor: ZNF713 (zinc finger protein 713)
